signaling receptor binding
Xenopus tropicalis, Gene Ontology annotations

Binding to one or more specific sites on a receptor molecule, a macromolecule that undergoes combination with a hormone, neurotransmitter, drug or intracellular messenger to initiate a change in cell function.

Identifier: GO:0005102
Parent terms: is a protein binding
Child terms with annotated genes: G protein-coupled receptor binding (137); Notch binding (11); patched binding (5); cytokine receptor binding (107); insulin receptor binding (6); insulin-like growth factor receptor binding (3); integrin binding (46); benzodiazepine receptor binding (1); semaphorin receptor binding (18); receptor tyrosine kinase binding (34); acetylcholine receptor binding (1); receptor serine/threonine kinase binding (2); immunoglobulin receptor binding (2); glutamate receptor binding (13); Toll-like receptor binding (7); neuropilin binding (12); RIG-I binding (1); neurexin family protein binding (11); MHC protein binding (6); CD4 receptor binding (3); peroxisome proliferator activated receptor binding (3); ephrin receptor binding (11); Roundabout binding (3); RAGE receptor binding (1); GABA receptor binding (7); hormone receptor binding (18); lipoprotein particle receptor binding (3); growth factor receptor binding (51); neuroligin family protein binding (3); leptin receptor binding (1)
Aspect: molecular function
Further genes annotated only to more specific terms: 398
Evidence codes: IBA biological aspect of ancestor; IEA electronic annotation

Genes annotated directly (3):
- rspo1 (R-spondin 1): enables, IEA; IBA
- LOC116411653 (retinoic acid receptor responder protein 2-like): enables, IEA; IBA
- rarres2 (retinoic acid receptor responder (tazarotene induced) 2): enables, IEA; IBA

Genes annotated directly: enables, IEA (76):
- agrp (agouti related neuropeptide)
- bbs1 (Bardet-Biedl syndrome 1)
- bdnf (brain-derived neurotrophic factor)
- calm1 (calmodulin 1 (phosphorylase kinase, delta))
- ccn3 (cellular communication network factor 3)
- ccn4 (cellular communication network factor 4)
- dnaja3 (DnaJ heat shock protein family (Hsp40) member A3)
- epgn (epithelial mitogen)
- fbn1 (fibrillin 1)
- fga (fibrinogen alpha chain)
- fgb (fibrinogen beta chain)
- fgg (fibrinogen gamma chain)
- gdf11 (growth differentiation factor 11, gene 1)
- irs1 (insulin receptor substrate 1)
- itprid1 (ITPR interacting domain containing 1)
- itprid2 (ITPR interacting domain containing 2)
- izumo1 (izumo sperm-oocyte fusion 1)
- izumo1.2 (sperm-oocyte fusion 1 gene 2)
- jak2 (Janus kinase 2 (a protein tyrosine kinase))
- lama1 (laminin subunit alpha 1)
- lama2 (laminin subunit alpha 2)
- lama3 (laminin subunit alpha 3)
- lama4 (laminin subunit alpha 4)
- lama5 (laminin subunit alpha 5)
- lif (LIF, interleukin 6 family cytokine)
- LOC101730283 (fibrinogen alpha chain)
- LOC101735259
- LOC105947920 (uncharacterized LOC105947920)
- LOC116406767 (uncharacterized LOC116406767)
- LOC116411652 (retinoic acid receptor responder protein 2-like)
- map3k7 (mitogen-activated protein kinase kinase kinase 7)
- mstn (myostatin, gene 1)
- ngf (nerve growth factor)
- npff (neuropeptide FF-amide peptide precursor)
- nrg1 (neuregulin 1)
- nrg3 (neuregulin 3)
- nrip1 (nuclear receptor interacting protein 1)
- ntf3 (neurotrophin 3)
- ntf4 (neurotrophin 4)
- pla2g1b (phospholipase A2 group IB)
- pla2g1bl (phospholipase A2 group IB like)
- qrfp (pyroglutamylated RFamide peptide)
- rasa1 (RAS p21 protein activator (GTPase activating protein) 1)
- rspo3 (R-spondin 3)
- sema3c (semaphorin 3C)
- slit2 (slit guidance ligand 2)
- slit3 (slit guidance ligand 3)
- tespa1 (thymocyte expressed, positive selection associated 1)
- tgfa (transforming growth factor alpha)
- tnfsf10 (TNF superfamily member 10)
- tnfsf10l (tumor necrosis factor (ligand) superfamily, member 10 like)
- trdn (triadin)
- ucn3 (urocortin 3)
- wnt1 (Wnt family member 1)
- wnt10a (Wnt family member 10A)
- wnt10b (Wnt family member 10B)
- wnt11 (Wnt family member 11)
- wnt11b (wingless-type MMTV integration site family, member 11B)
- wnt16 (Wnt family member 16)
- wnt2 (Wnt family member 2)
- wnt2b (Wnt family member 2B)
- wnt3 (Wnt family member 3)
- wnt3a (Wnt family member 3A)
- wnt3al (proto-oncogene Wnt-3 like)
- wnt4 (Wnt family member 4)
- wnt5a (Wnt family member 5A)
- wnt5b (Wnt family member 5B)
- wnt6 (Wnt family member 6)
- wnt7a (Wnt family member 7A)
- wnt7b (Wnt family member 7B)
- wnt7c (wingless-type MMTV integration site family, member 7c)
- wnt8a (Wnt family member 8A)
- wnt8b (Wnt family member 8B)
- wnt9a (wingless-type MMTV integration site family member 9A)
- wnt9b (Wnt family member 9B)
- XB5893022 (uncharacterized LOC733728)

Genes annotated directly: enables, IBA (118):
- LOC100496169 (selection and upkeep of intraepithelial T-cells protein 6)
- LOC101732679 (selection and upkeep of intraepithelial T-cells protein 2)
- btnl10.2 (prov) (butyrophilin like 10 gene 2 (provisional))
- LOC100497727 (ficolin-2)
- LOC116406861
- pik3ap1 (phosphoinositide-3-kinase adaptor protein 1)
- fyn (FYN proto-oncogene, Src family tyrosine kinase)
- LOC116406577 (ficolin-1-B-like)
- MGC107908 (MGC107908 protein)
- tenm4 (teneurin transmembrane protein 4)
- fcn2 (ficolin 2)
- LOC116411489 (ficolin-1-like)
- fcn2l (ficolin 2-like)
- LOC100495695 (butyrophilin-like protein 8)
- LOC116406665 (selection and upkeep of intraepithelial T-cells protein 2-like)
- angptl6 (angiopoietin like 6)
- nxph1 (neurexophilin 1)
- LOC100494525 (butyrophilin-like protein 10)
- fgr (FGR proto-oncogene, Src family tyrosine kinase)
- mpp1 (MAGUK p55 scaffold protein 1)
- LOC100493748 (ryncolin-1)
- yes1 (YES proto-oncogene 1, Src family tyrosine kinase)
- cnih3 (cornichon family AMPA receptor auxiliary protein 3)
- cnih4 (cornichon family member 4)
- LOC100144947
- ilk (integrin linked kinase)
- app (amyloid beta precursor protein)
- btnl8 (butyrophilin like 8)
- ptk6 (protein tyrosine kinase 6)
- fcn1 (ficolin 1)
- MGC107780 (MGC107780 protein)
- btnl2 (butyrophilin like 2)
- LOC100491469 (tyrosine-protein kinase Srms)
- tenm2 (teneurin transmembrane protein 2)
- bank1 (B cell scaffold protein with ankyrin repeats 1)
- LOC100485074 (butyrophilin subfamily 3 member A2)
- LOC448367 (ficolin-like)
- LOC100497570 (ficolin-1)
- btn2a2 (butyrophilin subfamily 2 member A2)
- cask (calcium/calmodulin-dependent serine protein kinase (MAGUK family))
- LOC105947509 (ryncolin-1)
- LOC101731636 (ficolin-1-A-like)
- LOC108647843 (ficolin-1-like)
- nherf1 (NHERF family PDZ scaffold protein 1)
- lyn (LYN proto-oncogene, Src family tyrosine kinase)
- ifnl3 (interferon lambda 3 gene 1)
- pdzk1 (PDZ domain containing 1)
- hgf (hepatocyte growth factor)
- cadm1 (cell adhesion molecule 1)
- crtam (cytotoxic and regulatory T cell molecule)
- LOC101733573 (butyrophilin subfamily 3 member A2)
- tenm1 (teneurin transmembrane protein 1)
- LOC116406427 (ficolin-1-A-like)
- nherf2 (NHERF family PDZ scaffold protein 2)
- ostn (osteocrin)
- angptl2 (angiopoietin like 2)
- XB5949738 (uncharacterized XB5949738)
- LOC100485381 (ficolin-1-A-like)
- fcn3.2 (ficolin 3 gene 2)
- LOC101733514 (selection and upkeep of intraepithelial T-cells protein 1)
- LOC100495637 (ficolin-1-A-like)
- LOC116406483 (butyrophilin subfamily 3 member A2-like)
- ifnl3.4 (interferon lambda 3 gene 4)
- LOC100485233 (putative selection and upkeep of intraepithelial T-cells protein 1 homolog)
- LOC100485478 (ficolin-1)
- LOC100124781 (ficolin-1)
- lck (LCK proto-oncogene, Src family tyrosine kinase)
- btn1a1l (butyrophilin subfamily 1 member A1 like)
- LOC105945166 (selection and upkeep of intraepithelial T-cells protein 1)
- LOC100492877 (butyrophilin subfamily 2 member A2)
- vtcn1 (V-set domain containing T cell activation inhibitor 1 gene 1)
- angptl1 (angiopoietin like 1)
- LOC100485312 (ficolin-2)
- LOC100496876 (selection and upkeep of intraepithelial T-cells protein 2)
- LOC100496798 (butyrophilin subfamily 1 member A1)
- src (SRC proto-oncogene, non-receptor tyrosine kinase)
- LOC116406856 (myelin-oligodendrocyte glycoprotein-like)
- nxph3 (neurexophilin 3)
- LOC100496532 (ficolin-1-B)
- LOC101733339 (ficolin-1-A)
- cd276 (CD276 molecule)
- LOC101731430 (selection and upkeep of intraepithelial T-cells protein 2-like)
- hck (HCK proto-oncogene, Src family tyrosine kinase)
- LOC100497039 (selection and upkeep of intraepithelial T-cells protein 2)
- LOC101733331 (butyrophilin subfamily 3 member A2)
- plg (plasminogen)
- blk (BLK proto-oncogene, Src family tyrosine kinase)
- icoslg (inducible T cell costimulator ligand)
- srpx2 (sushi-repeat containing protein X-linked 2)
- LOC100496379 (ficolin-1-B)
- pkd2 (polycystin 2, transient receptor potential cation channel)
- hap1 (huntingtin-associated protein 1)
- vwde (von Willebrand factor D and EGF domains)
- mog (myelin-oligodendrocyte glycoprotein-like)
- LOC101733516 (ryncolin-1)
- nherf4 (NHERF family PDZ scaffold protein 4)
- LOC116406488 (ficolin-1-like)
- tenm3 (teneurin transmembrane protein 3)
- LOC100486763 (butyrophilin subfamily 3 member A2)
- LOC101733045 (tyrosine-protein kinase SRK2-like)
- LOC101734074 (interferon lambda-3)
- caprin2 (caprin family member 2)
- LOC594984 (ficolin-like)
- LOC101734126 (cell adhesion molecule 2-like)
- LOC101731445 (butyrophilin-like protein 10)
- LOC108644855 (butyrophilin-like protein 2)
- LOC100497195 (selection and upkeep of intraepithelial T-cells protein 2)
- frk (fyn related Src family tyrosine kinase)
- LOC101733623 (selection and upkeep of intraepithelial T-cells protein 2)
- MGC108470 (MGC108470 protein)
- LOC101733070 (ficolin-1-B-like)
- ankrd13c (ankyrin repeat domain 13C)
- cd4 (cd4 receptor)
- LOC100495215 (selection and upkeep of intraepithelial T-cells protein 2-like)
- nxph2 (neurexophilin 2)
- cnih1 (cornichon family member 1)
- wif1 (WNT inhibitory factor 1)
- npvf (neuropeptide VF precursor)
